Naegleria gruberi: curated Gene Ontology annotations
Source: UniProt-GOA
Evidence codes: EXP inferred from experiment; IDA direct assay; ISS sequence or structural similarity

DNA 5-methylcytosine dioxygenase activity (molecular function, GO:0070579)
- TET1 (Tet-like dioxygenase 1): enables, IDA PMID:24390346; enables, EXP PMID:26323320

GTPase activity (molecular function, GO:0003924)
- TBA1 (Tubulin alpha-1/2/3 chain): enables, ISS

double-stranded methylated DNA binding (molecular function, GO:0010385)
- TET1: enables, IDA PMID:24390346

iron ion binding (molecular function, GO:0005506)
- TET1: enables, IDA PMID:24390346

microtubule severing ATPase activity (molecular function, GO:0008568)
- NAEGRDRAFT_83257 (Spastin): enables, ISS

orotate phosphoribosyltransferase activity (molecular function, GO:0004588)
- UMP (Uridine 5'-monophosphate synthase): enables, ISS

orotidine-5'-phosphate decarboxylase activity (molecular function, GO:0004590)
- UMP: enables, ISS

UMP biosynthetic process (biological process, GO:0006222)
- UMP: involved in, ISS

membrane (cellular component, GO:0016020)
- NAEGRDRAFT_83257: located in, ISS
